Gene set: PLCG1-AS1
Species: Homo sapiens
Database: Enrichr library lncHUB lncRNA Co-Expression
Set type: genes whose expression correlates most with the named gene across public RNA-seq samples
Resource: https://amp.pharm.mssm.edu/lnchub/

Genes (100):
- ADNP (activity dependent neuroprotector homeobox)
- ADNP2 (ADNP homeobox 2)
- ALG11 (ALG11 alpha-1,2-mannosyltransferase)
- ANAPC1 (anaphase promoting complex subunit 1)
- ANKRD17 (ankyrin repeat domain 17)
- ARFGEF2 (ARF guanine nucleotide exchange factor 2)
- ASCC3 (activating signal cointegrator 1 complex subunit 3)
- ASXL2 (ASXL transcriptional regulator 2)
- AVL9 (AVL9 cell migration associated)
- B3GALNT2 (beta-1,3-N-acetylgalactosaminyltransferase 2)
- CHAMP1 (chromosome alignment maintaining phosphoprotein 1)
- CKAP5 (cytoskeleton associated protein 5)
- CLSPN (claspin)
- CNOT1 (CCR4-NOT transcription complex subunit 1)
- CSNK2A3 (casein kinase 2 alpha 3)
- DCAF1 (DDB1 and CUL4 associated factor 1)
- DDX21 (DExD-box helicase 21)
- DDX46 (DEAD-box helicase 46)
- DHX15 (DEAH-box helicase 15)
- DHX9 (DExH-box helicase 9)
- DIDO1 (death inducer-obliterator 1)
- EIF3A (eukaryotic translation initiation factor 3 subunit A)
- EIF4G2 (eukaryotic translation initiation factor 4 gamma 2)
- EP300 (EP300 lysine acetyltransferase)
- ESF1 (ESF1 nucleolar pre-rRNA processing protein)
- FBXL18 (F-box and leucine rich repeat protein 18)
- FOXO3B (forkhead box O3B)
- GCN1 (GCN1 activator of EIF2AK4)
- GEMIN5 (gem nuclear organelle associated protein 5)
- GMCL2 (germ cell-less 2, spermatogenesis associated)
- GNL3L (G protein nucleolar 3 like)
- GPATCH8 (G-patch domain containing 8)
- GSTCD (glutathione S-transferase C-terminal domain containing)
- HCFC1 (host cell factor C1)
- HSPA8 (heat shock protein family A (Hsp70) member 8)
- HUWE1 (HECT, UBA and WWE domain containing E3 ubiquitin protein ligase 1)
- IARS1 (isoleucyl-tRNA synthetase 1)
- INCENP (inner centromere protein)
- INTS2 (integrator complex subunit 2)
- IPO7 (importin 7)
- KDM1B (lysine demethylase 1B)
- KIF2A (kinesin family member 2A)
- KPNB1 (karyopherin subunit beta 1)
- LARP1 (La ribonucleoprotein 1, translational regulator)
- MED14 (mediator complex subunit 14)
- MFAP3 (microfibril associated protein 3)
- MISFA (mitochondrial sheath formation associated)
- MROH8 (maestro heat like repeat family member 8)
- NAA15 (N-alpha-acetyltransferase 15, NatA auxiliary subunit)
- NAA25 (N-alpha-acetyltransferase 25, NatB auxiliary subunit)
- NCBP1 (nuclear cap binding protein subunit 1)
- NCOA6 (nuclear receptor coactivator 6)
- NUP153 (nucleoporin 153)
- NUP160 (nucleoporin 160)
- NUP205 (nucleoporin 205)
- NUP58 (nucleoporin 58)
- NUP98 (nucleoporin 98 and 96 precursor)
- PDPK1 (3-phosphoinositide dependent protein kinase 1)
- PHF20 (PHD finger protein 20)
- POLR1A (RNA polymerase I subunit A)
- POLR1B (RNA polymerase I subunit B)
- POM121C (POM121 transmembrane nucleoporin C)
- PRDM10 (PR/SET domain 10)
- PRKDC (protein kinase, DNA-activated, catalytic subunit)
- PRPF40A (pre-mRNA processing factor 40A)
- QTRT2 (queuine tRNA-ribosyltransferase accessory subunit 2)
- RALGAPB (Ral GTPase activating protein non-catalytic subunit beta)
- RBM12 (RNA binding motif protein 12)
- RBM27 (RNA binding motif protein 27)
- RNF111 (ring finger protein 111)
- RPEL1 (ribulose-5-phosphate-3-epimerase like 1)
- RPRD1B (regulation of nuclear pre-mRNA domain containing 1B)
- SAP130 (Sin3A associated protein 130)
- SF3B3 (splicing factor 3b subunit 3)
- SMARCAD1 (SNF2 related chromatin remodeling ATPase with DExD box 1)
- SMARCC1 (SWI/SNF related BAF chromatin remodeling complex subunit C1)
- SMC1A (structural maintenance of chromosomes 1A)
- SNRNP200 (small nuclear ribonucleoprotein U5 subunit 200)
- STAU1 (staufen double-stranded RNA binding protein 1)
- TAF1 (TATA-box binding protein associated factor 1)
- TAF1A (TATA-box binding protein associated factor, RNA polymerase I subunit A)
- TAF1L (TATA-box binding protein associated factor 1 like)
- TAF2 (TATA-box binding protein associated factor 2)
- TAF4 (TATA-box binding protein associated factor 4)
- TOP1 (DNA topoisomerase I)
- TRAPPC10 (trafficking protein particle complex subunit 10)
- TRIP12 (thyroid hormone receptor interactor 12)
- TSGA13 (testis specific 13)
- TSNAX-DISC1 (TSNAX-DISC1 readthrough (NMD candidate))
- TTI1 (TELO2 interacting protein 1)
- UBE3C (ubiquitin protein ligase E3C)
- URB2 (URB2 ribosome biogenesis homolog)
- USP42 (ubiquitin specific peptidase 42)
- XPO4 (exportin 4)
- XRN2 (5'-3' exoribonuclease 2)
- YWHAB (tyrosine 3-monooxygenase/tryptophan 5-monooxygenase activation protein beta)
- ZBED4 (zinc finger BED-type containing 4)
- ZFP91 (ZFP91 zinc finger protein, atypical E3 ubiquitin ligase)
- ZFP91-CNTF (ZFP91-CNTF readthrough (NMD candidate))
- ZSCAN29 (zinc finger and SCAN domain containing 29)
